Gene set: GOBP_CARDIOLIPIN_BIOSYNTHETIC_PROCESS
Species: Mus musculus
Database: MSigDB 2026.2.Mm, GO biological process
Description: cardiolipin biosynthetic process
Exact source: GO:0032049

Members (5):
- Pgs1 (phosphatidylglycerophosphate synthase 1)
- Crls1 (cardiolipin synthase 1)
- Ptpmt1 (protein tyrosine phosphatase, mitochondrial 1)
- Tamm41 (TAM41 mitochondrial translocator assembly and maintenance homolog)
- Spata18 (spermatogenesis associated 18)
